microRNA set: regulation of timing of catagen (GO:0051794)
Species: Rattus norvegicus
Database: miEAA, GO Annotations indirect mature

microRNAs (1):
- rno-miR-200a-3p
